Organism: Candida tropicalis MYA-3404
Source: Gene Ontology annotations
Aspect: biological process
Evidence codes: IEA electronic annotation

Genes annotated directly: acts upstream of or within, IEA (6):
- MIS11 (trifunctional formate-tetrahydrofolate ligase/methenyltetrahydrofolate cyclohydrolase/methylenetetrahydrofolate dehydrogenase)
- CTRG_01591 (tetrahydrofolate synthase)
- CTRG_03927 (methylenetetrahydrofolate dehydrogenase (NAD(+)))
- CTRG_04865 (dihydrofolate synthase)
- CTRG_04609 (5-formyltetrahydrofolate cyclo-ligase)
- FOL1 (trifunctional dihydropteroate synthetase/dihydrohydroxymethylpterin pyrophosphokinase/dihydroneopterin aldolase)

Further genes annotated to more specific terms (1):
CTRG_06075

GO term: folic acid-containing compound biosynthetic process
The chemical reactions and pathways resulting in the formation of folic acid and its derivatives.
Identifier: GO:0009396
Synonyms: folate and derivative biosynthesis; folate and derivative biosynthetic process; folate-containing compound biosynthesis; folate-containing compound biosynthetic process; folic acid and derivative biosynthesis; folic acid and derivative biosynthetic process
Parent terms: is a folic acid-containing compound metabolic process; is a modified amino acid biosynthetic process; is a pteridine-containing compound biosynthetic process
Child terms with annotated genes: tetrahydrofolate biosynthetic process (2)
